GO term: GPI-anchor transamidase activity
Species: Xenopus laevis
Database: Gene Ontology annotations
Description: Catalysis of the formation of the linkage between a protein and a glycosylphosphatidylinositol anchor. The reaction probably occurs by subjecting a peptide bond to nucleophilic attack by the amino group of ethanolamine-GPI, transferring the protein from a signal peptide to the GPI anchor.
Identifier: GO:0003923
Parent terms: is a cysteine-type endopeptidase activity; is a transferase activity, transferring nitrogenous groups
Aspect: molecular function
Evidence codes: IEA electronic annotation

Genes annotated directly (1):
- pigk.S (phosphatidylinositol glycan anchor biosynthesis class K S homeolog): enables, IEA
